GO term: negative regulation of fibrinolysis
Species: Macaca mulatta
Database: Gene Ontology annotations
Description: Any process that stops, prevents, or reduces the frequency, rate or extent of fibrinolysis, an ongoing process that solubilizes fibrin, resulting in the removal of small blood clots.
Identifier: GO:0051918
Synonyms: down regulation of fibrinolysis; down-regulation of fibrinolysis; downregulation of fibrinolysis
Parent terms: is a positive regulation of blood coagulation; is a positive regulation of response to external stimulus; is a negative regulation of biological process; is a regulation of fibrinolysis
Regulates: negatively regulates fibrinolysis
Aspect: biological process
Evidence codes: IBA biological aspect of ancestor; IEA electronic annotation

Genes annotated directly (1):
- HRG (histidine rich glycoprotein): involved in, IBA

Genes annotated directly: involved in, IEA (4):
- APOH (apolipoprotein H)
- SERPINE1 (serpin family E member 1)
- SERPINF2 (serpin family F member 2)
- THBS1 (thrombospondin 1)
